Organism: Homo sapiens
Source: Enrichr library OMIM Expanded
Set type: genes associated with a disease
Resource: http://www.omim.org/downloads

Genes (100):
AIP, TFAP2A, ADORA2A, PIK3R1, HNF1A, IBD26, HSP90AA1, NR2F1, AHR, JAK2, JAK1, POU2F1, IBD15, GNAI2, VIPR1, CTBP1, PRKACA, FOS, PPP2CA, CGA, AXIN2, CRHR1, HNF4A, ADCY5, ARNT,
HMGA2, PTPRK, PTK2, IBD21, IRGM, GNAQ, IRF5, CAV1, GNAS, MEN1, AKAP13, IBD9, IBD8, CDX2, PTPRU, IBD20, IQGAP1, STAT3, BUB1, HDAC2, CTNNB1, TSHR, HNF1B, CREBBP, PPARA,
CSNK2A1, KPNA2, APC, IBD3, IBD18, CREB1, ADCY2, IBD5, EGFR, IBD4, GIPC1, ATG16L1, DRD2, ADRB2, NHERF1, CEBPA, IBD7, CSNK2A2, IBD23, IBD6, IBD22, IL10RB, FUS, PTPN13, NFKB1,
IBD12, CDK1, OPRD1, RELA, CAV3, LHB, IGF1R, TSHB, LHCGR, GTF2B, IBD2, ADCY1, THRA, ARHGEF4, CCND1, NCOR2, CXCR2, PTGIR, DRD1, SMAD1, IBD24, PLAG1, IBD16, EP300, RGS18

Set: inflammatory bowel disease
